# Left ventricular systolic dysfunction

Organism: Homo sapiens
Source: DisGeNET, all sources
Class: Disease or Syndrome

Score 0.1 to 0.3 (2):
- SGCG (sarcoglycan gamma)
- POMT2 (protein O-mannosyltransferase 2)

Score below 0.1, mostly text-mined (39):
ACE, CRP, AGT, TNNI3, DPP4, IL1B, IL6, LMNA, LPA, ADRB1, AGER, AGTR1, AMPD1, APOE, ATP7B, BGLAP, CAT, CCR5, CYP11B2, DMD, GH1, GSR, HLA-G, IL1RN, INS,
ITGA2, LGALS3, NR3C2, MYBPC3, REN, CCL3, CCL4, SULT1E1, TNF, MAPKAPK5, SYNM, FGF21, PPP1R2C, IL33

UMLS: C1277187
